Therapeutic Target Database, clinical trial target

Drugs by highest clinical status
Phase 2: PNU-142731A (modulator)


Target: Eosinophil/lymphocyte-rich accumulation (ELR accum)
